PD083076
Homo sapiens, Probes & Drugs

Targets (5):
- EGFR (epidermal growth factor receptor): biochemical pActivity 8.22; cellular pActivity 6.3
- CDK1 (cyclin dependent kinase 1): biochemical pActivity 6.58
- SRC (SRC proto-oncogene, non-receptor tyrosine kinase): biochemical pActivity 5.07
- ABL1 (ABL proto-oncogene 1, non-receptor tyrosine kinase): biochemical pActivity 5.62
- PRKCA (protein kinase C alpha): biochemical pActivity 5.73
